Organism: Homo sapiens
Source: ChEA3, ARCHS4 co-expression library
Content: the 300 genes whose expression follows the factor's most closely across public RNA-seq samples

Co-expressed genes (300):
SPTA1, TRIM10, SPTB, SCRG1, HEMGN, FXYD6, SCD5, ANK1, TLCD4, EPB42, GYPA, CRB1, FECH, MMP16, KAT2B, OLIG2, CPEB4, MAGI2, PHYHIPL, PTPRZ1, GAD1, OLIG1, ABCB10, AHSP, BEST3,
PFN2, MAP2, GYPB, GSTA4, NXPH1, PDE1A, RPL12, RPL29, U2AF2, APC, PLPPR1, ADGRL3, GRIA4, REV3L, MAGED4B, SLC35F1, RHAG, TNR, OSBP2, LSAMP, TCF4, QKI, SLC25A37, NOVA1, ZNF677,
WDR1, NRXN3, TCF12, CLASP2, TRAK2, DLX5, ERMAP, GPM6B, INTU, ANKLE1, SNTG1, MARCKS, ZDHHC15, EPN2, NXNL2, GALR1, RO60, DPYSL5, LRRC4C, FAM181B, KEL, FOXG1, FAM110B, RHCE, SZRD1,
SYT11, NACC1, PFN1, WSB1, ISY1-RAB43, RUFY3, HTN1, RAB3IP, ASB3, SLC4A1, FEZ1, EIF5A, MEGF11, BCAN, PYGO1, PCDHA4, RAB35, FZD3, PDZRN4, RHD, ATCAY, SOX8, SEMA5A, TKT, DCLK2,
BCHE, EFCAB6, NPAS3, FAM228B, E2F2, ZSCAN30, TIGD1, ZNF713, MAPK10, FAM221A, KLHL7, APH1A, LRRC59, ZBTB20, TEX9, ILDR2, CCDC122, ATXN7L3, CHD9, RAB1B, ERFE, TMED9, TTC3, KCNV1, HNRNPL,
GADL1, FGF13, GRIA3, MSN, SMARCD2, RPL10A, RPL8, DAZAP1, ATAT1, CHD7, MOGS, FBXO15, ZNF462, UPF1, FSIP2, CFAP69, SPATA6L, ZNF280D, CCDC169, UBE2Z, GRIK3, PPP6R1, IRAK1, PAQR9, TUBA1A,
SNCA, CRMP1, ACSL6, MYLK3, CAPNS1, DLX2, FRK, TRIM28, UGGT2, CAPZB, TFRC, SOX11, HNRNPAB, MAGED1, POU3F3, ANKRD36BP2, PKM, ZNF471, TSPAN3, MLLT11, SMOC1, TRAF7, FLII, XK, SCN3A,
RPAP2, ITGB8, ETV1, NCAM1, ARHGDIA, ORC4, PPIP5K2, DOCK7, ZBTB8B, NOS1, PRKCSH, ABI2, IFT81, TMEM212, SEZ6L, AKR1B15, PMP2, GANAB, FNBP1L, GALNT13, SCG3, NTRK3, MBD5, BAZ2B, ABCC13,
SLC44A1, ASPA, OPHN1, RPL18, RPS2P5, LHX6, CORO1B, ZNF598, SEMA6D, NKAIN4, KCND3, MAP3K13, MCF2L2, CSK, ABCA9, PRPF19, XKR4, CCDC90B, MYORG, BTF3, TPH2, FHDC1, UNC80, ELF4, NELFB,
CLIC1, EEF1D, RCC2, HNRNPF, TMCC2, EIF3B, PCDH15, PKN1, ZNF536, CTNNA2, ESYT1, PKIA, RPS10, MTA2, AKT1, RGMA, FUT9, SOX4, GPR137C, RNFT2, TAGLN2, STRADB, HNRNPUL1, MAGED4, PPP1R9A,
ZNF37BP, RPL27, CCDC144CP, ANXA11, JAM2, ZNF774, FRYL, RPS6KA4, STK33, GNG2, HMBS, MYH9, NRCAM, SNCAIP, HBG2, S100A11, CCDC88A, ABCC9, LRRC2, TPD52L2, LRRC49, CSMD3, DLX1, TMEM182, GAB1,
GLCCI1, PCBP1, GABARAPL2, MPPED2, GNAI2, LHFPL3, OLA1P3, RNF180, LDHAL6CP, TAL1, ZNF891, PPP1R18, CCDC30, PES1, CREB5, HDAC1, ZNF382, NLGN1, CLCN3, ACOT11, ZDHHC5, DLX6, RAB5C, BPGM, OGFR

Transcription factor: SOX6 (SRY-box transcription factor 6)
